Organism: Pseudomonas aeruginosa PAO1
Source: Gene Ontology annotations
Aspect: molecular function
Evidence codes: IBA biological aspect of ancestor; IEA electronic annotation

Genes annotated directly: enables, IBA (8):
- PA0667 (hypothetical protein)
- PA3623 (hypothetical protein)
- PA3787 (hypothetical protein)
- PA4404 (hypothetical protein)
- PA4924 (hypothetical protein)
- PA5133 (hypothetical protein)
- PA5363 (hypothetical protein)
- PA5551 (hypothetical protein)

Genes annotated directly: enables, IEA (6):
aprA, ftsH, lasB, PA3649, PA3982, pqqF

Genes annotated directly: enables, IEA; IBA (9):
htpX lasA PA0277 PA1005 PA2283 PA2286 PA4632 PA5047 prlC

GO term: metalloendopeptidase activity
Catalysis of the hydrolysis of internal, alpha-peptide bonds in a polypeptide chain by a mechanism in which water acts as a nucleophile, one or two metal ions hold the water molecule in place, and charged amino acid side chains are ligands for the metal ions.
Identifier: GO:0004222
Parent terms: is a endopeptidase activity; is a metallopeptidase activity
